Organism: Mus musculus
Source: Gene Ontology annotations
Aspect: biological process
Evidence codes: IMP mutant phenotype

Genes annotated directly (1):
- Psen1 (presenilin 1): acts upstream of or within, IMP PMID:15548218

GO term: Cajal-Retzius cell differentiation
The process in which a neuroblast acquires specialized structural and/or functional features of a Cajal-Retzius cell, one of a transient population of pioneering neurons in the cerebral cortex. These cells are slender bipolar cells of the developing marginal zone. One feature of these cells in mammals is that they express the Reelin gene.
Identifier: GO:0021870
Parent terms: is a cerebral cortex neuron differentiation; is a glutamatergic neuron differentiation
